Organism: Macaca mulatta
Source: Gene Ontology annotations
Aspect: biological process
Evidence codes: IEA electronic annotation

Genes annotated directly: involved in, IEA (10):
FBXO7, HTT, EIF2AK1, CERS1, SLC25A4, PRKN, DELE1, VPS13D, AMBRA1, UBE2A

Further genes annotated to more specific terms (7):
- ATP5IF1 (ATP synthase inhibitory factor subunit 1)
- HDAC6 (histone deacetylase 6)
- HK2 (hexokinase 2)
- HUWE1 (HECT, UBA and WWE domain containing E3 ubiquitin protein ligase 1)
- MUL1 (mitochondrial E3 ubiquitin protein ligase 1)
- PINK1 (PTEN induced kinase 1)
- TOMM7 (translocase of outer mitochondrial membrane 7)

GO term: positive regulation of mitophagy
Any process that activates or increases the frequency, rate or extent of mitophagy.
Identifier: GO:1901526
Synonyms: positive regulation of macromitophagy; up regulation of macromitophagy; up-regulation of macromitophagy; upregulation of macromitophagy
Parent terms: is a positive regulation of macroautophagy; is a regulation of mitophagy; is a positive regulation of autophagy of mitochondrion
Regulates: positively regulates mitophagy
Child terms with annotated genes: positive regulation of type 2 mitophagy (8)
